Organism: Danio rerio
Source: Alliance of Genome Resources disease annotations
Evidence codes: IEA electronic annotation

Associated genes (2):
- kcnt2a (potassium sodium-activated channel subfamily T member 2a): implicated via orthology, IEA based on KCNT2 (Hsa)
- kcnt2b (potassium sodium-activated channel subfamily T member 2b): implicated via orthology, IEA based on KCNT2 (Hsa)

Disease: developmental and epileptic encephalopathy 57
A developmental and epileptic encephalopathy characterized by onset in the first days or months of life of refractory multifocal seizures, global developmental delay with hypotonia, variably impaired intellectual development, and poor or absent language that has material basis in heterozygous mutation in the KCNT2 gene on chromosome 1q31.
Identifier: DOID:0080284
Synonyms: DEE57; early infantile epileptic encephalopathy 57; EIEE57; KCNT2-RELATED DISORDER
Parent terms: is a early infantile epileptic encephalopathy; is a autosomal dominant disease; is a developmental and epileptic encephalopathy
